# ovarian follicle atresia

Organism: Danio rerio
Source: ZFIN single-gene phenotypes, by affected structure or process
Aspect: biological process

A periodic process in which immature ovarian follicles degenerate and are subsequently re-absorbed.

Genes whose perturbation gives this phenotype (1):
- prmt5 (protein arginine methyltransferase 5): (increased occurrence) prmt5<ihb1994/ihb1994> (AB) ZDB-PUB-190920-3

Identifier: GO:0001552
Parent terms: is a developmental process involved in reproduction; part of female gonad development
